# collagen type XI trimer

Organism: Bos taurus
Source: Gene Ontology annotations
Aspect: cellular component
Evidence codes: IEA electronic annotation; NAS non-traceable author statement

A collagen heterotrimer containing type XI and type II alpha chains in alpha1(XI) alpha2(XI) alpha1(II) trimers; type XI collagen triple helices associate to form fibrils.

Genes annotated directly (3):
- COL11A1 (collagen type XI alpha 1 chain): part of, NAS PMID:17876790
- COL11A2 (collagen type XI alpha 2 chain): part of, NAS PMID:17876790
- COL2A1 (collagen type II alpha 1 chain): part of, NAS PMID:17876790; IEA

Identifier: GO:0005592
Parent terms: is a fibrillar collagen trimer
